Gene set: 18787207-TableS1
Species: Homo sapiens
Database: Harmonizome dataset GeneSigDB Published Gene Signatures
Study: PMID:18787207
Link: http://genesigdb.org/genesigdb/signaturedetail.jsp?signatureId=18787207-TableS1
Set type: PubMedID
Association: gene-PubMedID associations by PubMedID of publication reporting gene signature
Measurement: association by data aggregation

Genes (48):
- ABHD8 (abhydrolase domain containing 8)
- CHAC1 (ChaC glutathione specific gamma-glutamylcyclotransferase 1)
- INPP5E (inositol polyphosphate-5-phosphatase E)
- FOXO3 (forkhead box O3)
- MESP1 (mesoderm posterior bHLH transcription factor 1)
- NR1I3 (nuclear receptor subfamily 1 group I member 3)
- BTG2 (BTG anti-proliferation factor 2)
- SMS (spermine synthase)
- DIO3 (iodothyronine deiodinase 3)
- H1-2 (H1.2 linker histone, cluster member)
- RHBDL3 (rhomboid like 3)
- FKBP11 (FKBP prolyl isomerase 11)
- F9 (coagulation factor IX)
- LHX5 (LIM homeobox 5)
- LATS2 (large tumor suppressor kinase 2)
- OTOG (otogelin)
- PLAGL1 (PLAG1 like zinc finger 1)
- NUMB (NUMB endocytic adaptor protein)
- CWF19L2 (CWF19 like cell cycle control factor 2)
- RSPH4A (radial spoke head component 4A)
- SFT2D3 (SFT2 domain containing 3)
- SPATA21 (spermatogenesis associated 21)
- SETBP1 (SET binding protein 1)
- CDA (cytidine deaminase)
- NR4A2 (nuclear receptor subfamily 4 group A member 2)
- HIP1 (huntingtin interacting protein 1)
- IDI2 (isopentenyl-diphosphate delta isomerase 2)
- PRR30 (proline rich 30)
- FZD8 (frizzled class receptor 8)
- SEMA5B (semaphorin 5B)
- HSPB2 (heat shock protein family B (small) member 2)
- TMEM33 (transmembrane protein 33)
- FNDC10 (fibronectin type III domain containing 10)
- TFEB (transcription factor EB)
- PYGB (glycogen phosphorylase B)
- HIC1 (HIC ZBTB transcriptional repressor 1)
- HSPA1A (heat shock protein family A (Hsp70) member 1A)
- TRIB3 (tribbles pseudokinase 3)
- H2BC4 (H2B clustered histone 4)
- ACTA1 (actin alpha 1, skeletal muscle)
- SEPTIN10 (septin 10)
- HIPK3 (homeodomain interacting protein kinase 3)
- ENTPD6 (ectonucleoside triphosphate diphosphohydrolase 6)
- FGR (FGR proto-oncogene, Src family tyrosine kinase)
- NCKAP5 (NCK associated protein 5)
- RCSD1 (RCSD domain containing 1)
- TXNL4A (thioredoxin like 4A)
- SYCN (syncollin)
